Organism: Homo sapiens
Source: Probes & Drugs

Targets (41):
- ALDH1A1 (aldehyde dehydrogenase 1 family member A1): biochemical pActivity 4.55
- BLM (BLM RecQ like helicase): biochemical pActivity 4.9
- CCNA1 (cyclin A1): biochemical pActivity 6.42
- CCNA2 (cyclin A2): biochemical pActivity 6.42
- CCNB1 (cyclin B1): biochemical pActivity 6.05
- CCNB2 (cyclin B2): biochemical pActivity 6.05
- CCNB3 (cyclin B3): biochemical pActivity 6.05
- CDK1 (cyclin dependent kinase 1): biochemical pActivity 6.05
- CDK2 (cyclin dependent kinase 2): biochemical pActivity 6.42
- CDK5 (cyclin dependent kinase 5): biochemical pActivity 5.25
- CDK5R1 (cyclin dependent kinase 5 regulatory subunit 1): biochemical pActivity 5.25
- CHRM1 (cholinergic receptor muscarinic 1): biochemical pActivity 4.75
- CYP1A2 (cytochrome P450 family 1 subfamily A member 2): biochemical pActivity 4.5
- CYP2C19 (cytochrome P450 family 2 subfamily C member 19): biochemical pActivity 4.4
- CYP2C9 (cytochrome P450 family 2 subfamily C member 9): biochemical pActivity 4.5
- CYP3A4 (cytochrome P450 family 3 subfamily A member 4): biochemical pActivity 4.8
- DYRK1A (dual specificity tyrosine phosphorylation regulated kinase 1A): biochemical pActivity 5.51
- ERN1 (endoplasmic reticulum to nucleus signaling 1): biochemical pActivity 5.89
- FBXO3 (F-box protein 3): biochemical pActivity 4.55
- FFP: biochemical pActivity 4.32
- FTL (ferritin light chain): biochemical pActivity 4.7
- GAA (alpha glucosidase): biochemical pActivity 4.65
- GMNN (geminin DNA replication inhibitor): biochemical pActivity 4.8
- GSK3A (glycogen synthase kinase 3 alpha): inhibitor; biochemical pActivity 7.42
- GSK3B (glycogen synthase kinase 3 beta): inhibitor; biochemical pActivity 7.42; cellular pActivity 4.51
- HIF1A (hypoxia inducible factor 1 subunit alpha): biochemical pActivity 4.9
- HPGD (15-hydroxyprostaglandin dehydrogenase): biochemical pActivity 5.15
- HSD17B10 (hydroxysteroid 17-beta dehydrogenase 10): biochemical pActivity 5.5
- KMT2A (lysine methyltransferase 2A): biochemical pActivity 4.5
- LMNA (lamin A/C): biochemical pActivity 6.45
- MAPT (microtubule associated protein tau): biochemical pActivity 4.85
- MEN1 (menin 1): biochemical pActivity 4.5
- NFKB1 (nuclear factor kappa B subunit 1): biochemical pActivity 5.2
- PMP22 (peripheral myelin protein 22): biochemical pActivity 4.22
- POLB (DNA polymerase beta): biochemical pActivity 4.9
- PTPN11 (protein tyrosine phosphatase non-receptor type 11): biochemical pActivity 4.45
- RORC (RAR related orphan receptor C): biochemical pActivity 4.75
- SMN1 (survival of motor neuron 1, telomeric): biochemical pActivity 4.75
- TGR: biochemical pActivity 5.15
- THPO (thrombopoietin): biochemical pActivity 6.7
- TSHR (thyroid stimulating hormone receptor): biochemical pActivity 7.4

Compound: SB 415286
